Organism: Homo sapiens
Source: miEAA, GO Annotations indirect mature

microRNAs (3):
- hsa-miR-211-5p
- hsa-miR-17-5p
- hsa-miR-218-5p

microRNA set: large conductance calcium-activated potassium channel activity (GO:0060072)
